# negative regulation of hepatocyte apoptotic process

Organism: Bos taurus
Source: Gene Ontology annotations
Aspect: biological process
Evidence codes: ISS sequence or structural similarity

Any process that stops, prevents or reduces the frequency, rate or extent of hepatocyte apoptotic process.

Genes annotated directly (1):
- KRT8 (keratin 8): involved in, ISS

Identifier: GO:1903944
Synonyms: down regulation of hepatocyte apoptotic process; down-regulation of hepatocyte apoptotic process; downregulation of hepatocyte apoptotic process
Parent terms: is a regulation of hepatocyte apoptotic process; is a negative regulation of epithelial cell apoptotic process
Regulates: negatively regulates hepatocyte apoptotic process
